Gene set: dermatofibroma cell line
Species: Homo sapiens
Database: Harmonizome dataset TISSUES Text-mining Tissue Protein Expression Evidence Scores
Set type: tissue
Association: protein-tissue associations from automated text-mining of biomedical literature
Measurement: association by text-mining

Genes (105):
- GLYAT (glycine-N-acyltransferase)
- GATC (glutamyl-tRNA amidotransferase subunit C)
- FLVCR2 (FLVCR choline and putative heme transporter 2)
- FOXL2 (forkhead box L2)
- GCAT (glycine C-acetyltransferase)
- TANC1 (tetratricopeptide repeat, ankyrin repeat and coiled-coil containing 1)
- AP1S1 (adaptor related protein complex 1 subunit sigma 1)
- CCND2 (cyclin D2)
- B3GAT1 (beta-1,3-glucuronyltransferase 1)
- MED13 (mediator complex subunit 13)
- CXCR5 (C-X-C motif chemokine receptor 5)
- CCNF (cyclin F)
- MPG (N-methylpurine DNA glycosylase)
- XPO5 (exportin 5)
- DOCK11 (dedicator of cytokinesis 11)
- AMHR2 (anti-Mullerian hormone receptor type 2)
- SIGLEC10 (sialic acid binding Ig like lectin 10)
- HAUS3 (HAUS augmin like complex subunit 3)
- NGF (nerve growth factor)
- MIRLET7E (microRNA let-7e)
- HSPA1L (heat shock protein family A (Hsp70) member 1 like)
- TIGAR (TP53 induced glycolysis regulatory phosphatase)
- DGAT2L6 (diacylglycerol O-acyltransferase 2 like 6)
- FOXL1 (forkhead box L1)
- TXNL4B (thioredoxin like 4B)
- REN (renin)
- BATF (basic leucine zipper ATF-like transcription factor)
- SMAD3 (SMAD family member 3)
- IBSP (integrin binding sialoprotein)
- RGS16 (regulator of G protein signaling 16)
- KLK1 (kallikrein 1)
- CYP4A11 (cytochrome P450 family 4 subfamily A member 11)
- GATA4 (GATA binding protein 4)
- JUND (JunD proto-oncogene, AP-1 transcription factor subunit)
- SLC25A18 (solute carrier family 25 member 18)
- BMP8B (bone morphogenetic protein 8b)
- MED12 (mediator complex subunit 12)
- CD40LG (CD40 ligand)
- ESRRB (estrogen related receptor beta)
- TSPY1 (testis specific protein Y-linked 1)
- ACAA1 (acetyl-CoA acyltransferase 1)
- CD4 (CD4 molecule)
- MT1A (metallothionein 1A)
- RARG (retinoic acid receptor gamma)
- TNFSF10 (TNF superfamily member 10)
- HTR2A (5-hydroxytryptamine receptor 2A)
- SH2B3 (SH2B adaptor protein 3)
- HIC1 (HIC ZBTB transcriptional repressor 1)
- PCYT1A (phosphate cytidylyltransferase 1A, choline)
- SLAMF1 (signaling lymphocytic activation molecule family member 1)
- CXCL13 (C-X-C motif chemokine ligand 13)
- BMP5 (bone morphogenetic protein 5)
- YAP1 (Yes1 associated transcriptional regulator)
- CYP19A1 (cytochrome P450 family 19 subfamily A member 1)
- SPP1 (secreted phosphoprotein 1)
- TSPY3 (testis specific protein Y-linked 3)
- TSPY10 (testis specific protein Y-linked 10)
- INHA (inhibin subunit alpha)
- MCM8 (minichromosome maintenance 8 homologous recombination repair factor)
- DROSHA (drosha ribonuclease III)
- AR (androgen receptor)
- APBB1 (amyloid beta precursor protein binding family B member 1)
- RRM2 (ribonucleotide reductase regulatory subunit M2)
- MAFB (MAF bZIP transcription factor B)
- CRLF1 (cytokine receptor like factor 1)
- LARGE1 (LARGE xylosyl- and glucuronyltransferase 1)
- HSPA1B (heat shock protein family A (Hsp70) member 1B)
- MMP2 (matrix metallopeptidase 2)
- E2F1 (E2F transcription factor 1)
- HLA-DMA (major histocompatibility complex, class II, DM alpha)
- GGT1 (gamma-glutamyltransferase 1)
- HIF1A (hypoxia inducible factor 1 subunit alpha)
- CTNNB1 (catenin beta 1)
- TCL1A (TCL1 family AKT coactivator A)
- PTGDR2 (prostaglandin D2 receptor 2)
- FKBP5 (FKBP prolyl isomerase 5)
- LIPC (lipase C, hepatic type)
- PLAU (plasminogen activator, urokinase)
- VCP (valosin containing protein)
- BCL6 (BCL6 transcription repressor)
- LAMA2 (laminin subunit alpha 2)
- CSF2 (colony stimulating factor 2)
- ZBTB16 (zinc finger and BTB domain containing 16)
- CHGB (chromogranin B)
- XPA (XPA, DNA damage recognition and repair factor)
- HTRA1 (HtrA serine peptidase 1)
- MIR17 (microRNA 17)
- JAG2 (jagged canonical Notch ligand 2)
- MMP13 (matrix metallopeptidase 13)
- SH2D1A (SH2 domain containing 1A)
- ID3 (inhibitor of DNA binding 3)
- TWIST1 (twist family bHLH transcription factor 1)
- BMPR1A (bone morphogenetic protein receptor type 1A)
- ATM (ATM serine/threonine kinase)
- MYCN (MYCN proto-oncogene, bHLH transcription factor)
- GDF9 (growth differentiation factor 9)
- BRCA2 (BRCA2 DNA repair associated)
- CD79B (CD79b molecule)
- AURKB (aurora kinase B)
- CLEC10A (C-type lectin domain containing 10A)
- GCG (glucagon)
- IRF4 (interferon regulatory factor 4)
- MTOR (mechanistic target of rapamycin kinase)
- IL1A (interleukin 1 alpha)
- IL1B (interleukin 1 beta)
